GO term: glycoprotein biosynthetic process
Species: Dictyostelium discoideum
Database: Gene Ontology annotations
Description: The chemical reactions and pathways resulting in the formation of glycoproteins, a protein that contains covalently bound glycose (i.e. monosaccharide) residues; the glycose occurs most commonly as oligosaccharide or fairly small polysaccharide but occasionally as monosaccharide.
Identifier: GO:0009101
Synonyms: glycoprotein anabolism; glycoprotein biosynthesis; glycoprotein formation; glycoprotein synthesis
Parent terms: is a macromolecule biosynthetic process; is a glycoprotein metabolic process; is a carbohydrate derivative biosynthetic process
Child terms with annotated genes: protein N-linked glycosylation (44); N-glycan processing (9); protein O-linked glycosylation (12); proteoglycan biosynthetic process (3)
Aspect: biological process
Evidence codes: IBA biological aspect of ancestor; IEA electronic annotation; ISS sequence or structural similarity

Genes annotated directly (6):
- alg11 (hypothetical protein): acts upstream of or within, ISS
- alg12 (dolichyl-phosphate-mannose alpha-1,6-mannosyltransferase): acts upstream of or within, ISS
- alg3 (dolichyl-phosphate-mannose alpha-1,3-mannosyltransferase): acts upstream of or within, ISS | involved in, IBA
- DDB_G0270282 (hypothetical protein): involved in, IEA; IBA
- gnt3 (GlcNAc transferase): involved in, IEA; IBA
- gnt4 (GlcNAc transferase): involved in, IEA; IBA

Genes annotated directly: involved in, IEA (16):
- alg2 (hypothetical protein)
- DDB_G0279173 (hypothetical protein)
- dpm3 (dolichol-phosphate mannosyltransferase subunit 3)
- fut1 (hypothetical protein)
- fut10 (hypothetical protein)
- fut11 (LamG-like jellyroll fold domain-containing protein)
- fut2 (hypothetical protein)
- fut3 (hypothetical protein)
- fut4 (hypothetical protein)
- fut5 (hypothetical protein)
- fut6 (hypothetical protein)
- fut7 (hypothetical protein)
- fut9 (hypothetical protein)
- ggtA (UDP-glucose glycoprotein alpha-glucosyltransferase)
- ost1 (dolichyl-diphosphooligosaccharide-protein glycotransferase)
- stt3 (dolichyl-diphosphooligosaccharide-protein glycotransferase)

Genes annotated directly: involved in, IBA (4):
DDB_G0271830 DDB_G0279825 mpgA alg1

Further genes annotated to more specific terms (44):
- gnt10 (GlcNAc transferase)
- DDB_G0268520 (hypothetical protein)
- dpm2-2 (dolichyl-phosphate mannosyltransferase 2 regulatory subunit)
- DDB_G0268754 (glycoside hydrolase family 47 protein)
- gpt1 (hypothetical protein)
- gnt2 (GlcNAc transferase)
- DDB_G0275853 (transmembrane protein)
- ost2 (dolichyl-diphosphooligosaccharide-protein glycotransferase)
- gnt9 (GlcNAc transferase)
- pmmA (hypothetical protein)
- wbp1 (dolichyl-diphosphooligosaccharide-protein glycotransferase)
- fut8 (hypothetical protein)
- ost4 (dolichyl-diphosphooligosaccharide-protein glycotransferase)
- DDB_G0284393 (glycoside hydrolase family 47 protein)
- DDB_G0286759 (hypothetical protein)
- DDB_G0292918 (glycoside hydrolase family 47 protein)
- DDB_G0284395 (glycoside hydrolase family 47 protein)
- alg9 (dolichyl-phosphate-mannose alpha-1,2-mannosyltransferase)
- gnt13 (hypothetical protein)
- DDB_G0271120 (hypothetical protein)
- spyA (O-linked GlcNAc transferase)
- dgtB (dolichol-phosphate-mannose synthase)
- dpm2-1 (dolichyl-phosphate mannosyltransferase 2 regulatory subunit)
- alg6 (dolichyl-phosphate-glucose alpha-1,3-glucosyltransferase)
- pmmB (phosphomannomutase B)
- gnt15 (hypothetical protein)
- DDB_G0284391 (glycoside hydrolase family 47 protein)
- alg10 (dolichyl-phosphate-glucose alpha-1,2-glucosyltransferase)
- alg8 (dolichyl-phosphate-glucose alpha-1,3-glucosyltransferase)
- modA (alpha-glucosidase II)
- DDB_G0280145 (glycoside hydrolase family 63 protein)
- alg7
- rft1 (RFT1 family protein)
- dolpp1 (dolichyldiphosphatase 1)
- gnt12 (hypothetical protein)
- DDB_G0284423 (hypothetical protein)
- swp1 (dolichyl-diphosphooligosaccharide-protein glycotransferase)
- gnt14 (hypothetical protein)
- DDB_G0293170 (hypothetical protein)
- dgtA (dolichyl phosphate glucosyltransferase)
- ugt1 (hypothetical protein)
- DDB_G0278473 (hypothetical protein)
- gnt11 (GlcNAc transferase)
- ost3 (dolichyl-diphosphooligosaccharide-protein glycotransferase)
